Organism: Mus musculus
Source: Alliance of Genome Resources disease annotations
Evidence codes: IEA electronic annotation

Associated genes (5):
- C1s1: implicated via orthology, IEA based on C1S (Hsa)
- Cfb: implicated via orthology, IEA based on CFB (Hsa)
- C1s2: implicated via orthology, IEA based on C1S (Hsa)
- Cfd: implicated via orthology, IEA based on CFD (Hsa)
- Serping1 (serine (or cysteine) peptidase inhibitor, clade G, member 1): implicated via orthology, IEA based on SERPING1 (Hsa)

Further genes annotated to more specific terms (20):
Cfhr2, Cfi, Cd46, Cfp, Adamts13, C7, C3, C8a, C4a, Cfh, Cfhr4, AI182371, C4b, C9, Hc, Cfhr1, C8b, C2, C6, Thbd

Disease: complement deficiency
A primary immunodeficiency disease that is the result in a mutation of a gene encoding one of the thirty complement system proteins, produced predominantly in liver, which function to defend against infection and produce inflammation.
Identifier: DOID:626
Synonyms: complement deficiency disease; hereditary complement deficiency disease; inherited complement deficiency disease; inherited complement deficiency diseases
Parent terms: is a primary immunodeficiency disease
Child terms with annotated genes: complement factor I deficiency (1); C1 inhibitor deficiency (1); complement component 2 deficiency (1); complement component 4A deficiency (2); complement component 4B deficiency (2); complement component 6 deficiency (1); complement component 7 deficiency (1); type I complement component 8 deficiency (1); type II complement component 8 deficiency (1); complement component 9 deficiency (1); atypical hemolytic-uremic syndrome (10); X-linked properdin deficiency (1); complement component 5 deficiency (2); complement component 3 deficiency (1)
